hypolipoproteinemia
Homo sapiens, Alliance of Genome Resources disease annotations

A lipid metabolism disorder that is characterized by unusually low levels of fats in the blood.

Identifier: DOID:1387
Synonyms: hypolipoproteinaemia; hypolipoproteinemias; hypoprebetalipoproteinemia
Parent terms: is a lipid metabolism disorder; is a Dyslipidemias
Child terms with annotated genes: abetalipoproteinemia (1); hypobetalipoproteinemia (8); Norum disease (1); Hypoalphalipoproteinemias (3)
Evidence codes: IAGP association of genotype and phenotype; IEP expression pattern

Associated genes (3):
- ABCA1 (ATP binding cassette subfamily A member 1): implicated, IAGP PMID:11086027
- APOA1 (apolipoprotein A1): implicated, IAGP PMID:9931341
- IL1B (interleukin 1 beta): marker, IEP PMID:17322100

Further genes annotated to more specific terms (9):
APOB, APOC2, PITPNA, PCSK9, LCAT, ANGPTL3, MTTP, SAR1A, SAR1B
